GO term: ABC-type taurine transporter transporter activity
Species: Sus scrofa
Database: Gene Ontology annotations
Description: Enables the transfer of taurine from one side of a membrane to the other according to the reaction: ATP + H2O + taurine(out) = ADP + phosphate + taurine(in).
Identifier: GO:0015411
Synonyms: taurine ABC transporter
Parent terms: is a taurine transmembrane transporter activity; is a ABC-type alkanesulfonate transporter transporter activity
Aspect: molecular function
Evidence codes: IEA electronic annotation

Genes annotated directly (1):
- SLC36A1 (solute carrier family 36 member 1): enables, IEA
